# amino acid import across plasma membrane

Organism: Mus musculus
Source: Gene Ontology annotations
Aspect: biological process
Evidence codes: IEA electronic annotation; ISO sequence orthology; ISS sequence or structural similarity

The directed movement of an amino acid from outside of a cell, across the plasma membrane and into the cytosol.

Genes annotated directly (7):
- Slc47a1 (solute carrier family 47, member 1): involved in, IEA
- Slc6a14 (solute carrier family 6 (neurotransmitter transporter), member 14): involved in, ISS; ISO
- Slc6a20a (solute carrier family 6 (neurotransmitter transporter), member 20A): involved in, ISO
- Slc6a20b (solute carrier family 6 (neurotransmitter transporter), member 20B): involved in, ISO
- Slc7a5 (solute carrier family 7 (cationic amino acid transporter, y+ system), member 5): involved in, ISO; IEA
- Slc7a2 (solute carrier family 7 (cationic amino acid transporter, y+ system), member 2): involved in, ISO
- Slc38a5 (solute carrier family 38, member 5): involved in, ISO; IEA

Genes annotated directly: involved in, IEA; ISO (15):
- Ace2 (angiotensin converting enzyme 2)
- Cltrn (collectrin, amino acid transport regulator)
- Slc16a2 (solute carrier family 16 (monocarboxylic acid transporters), member 2)
- Slc22a2 (solute carrier family 22 (organic cation transporter), member 2)
- Slc22a4 (solute carrier family 22 (organic cation transporter), member 4)
- Slc36a1 (solute carrier family 36 (proton/amino acid symporter), member 1)
- Slc3a2 (solute carrier family 3 (activators of dibasic and neutral amino acid transport), member 2)
- Slc6a13 (solute carrier family 6 (neurotransmitter transporter, GABA), member 13)
- Slc6a19 (solute carrier family 6 (neurotransmitter transporter), member 19)
- Slc6a6 (solute carrier family 6 (neurotransmitter transporter, taurine), member 6)
- Slc7a1 (solute carrier family 7 (cationic amino acid transporter, y+ system), member 1)
- Slc7a11 (solute carrier family 7 (cationic amino acid transporter, y+ system), member 11)
- Slc7a6 (solute carrier family 7 (cationic amino acid transporter, y+ system), member 6)
- Slc7a7 (solute carrier family 7 (cationic amino acid transporter, y+ system), member 7)
- Slc7a8 (solute carrier family 7 (cationic amino acid transporter, y+ system), member 8)

Further genes annotated to more specific terms (24):
Slc1a6, Psen1, Slc7a3, Tspo2, Slc1a3, Slc38a1, Slc1a4, Grm1, Slc1a5, Slc1a2, Prkcd, Ntsr1, Slc6a7, Slc1a1, Gfap, Slc38a3, Slc6a9, Slc7a4, Slc38a4, Cln8, Slc6a5, Kcnj10, Slc38a2, Arl6ip5

Identifier: GO:0089718
Synonyms: amino acid import into cell
Parent terms: is a amino acid transmembrane transport; is a import across plasma membrane
Child terms with annotated genes: D-aspartate import across plasma membrane (6); L-arginine import across plasma membrane (5); L-lysine import across plasma membrane (2); L-ornithine import across plasma membrane (2); L-glutamate import across plasma membrane (11); serine import across plasma membrane (3); L-aspartate import across plasma membrane (6); 5-aminolevulinic acid import across plasma membrane (1); L-leucine import across plasma membrane (5); L-glutamine import across plasma membrane (5); glycine import across plasma membrane (6); L-histidine import across plasma membrane (2); L-asparagine import across plasma membrane (1); L-alanine import across plasma membrane (4); proline import across plasma membrane (3)
